Organism: Caenorhabditis elegans
Source: WormEnrichr library GO Biological Process AutoRIF Predicted zscore
Set type: genes predicted for the term from their co-expression with genes already linked to it

Genes (200):
alg-2, arrd-4, atg-4.1, atz-1, bath-10, bath-9, bcmo-1, bet-2, C05D9.7, C05G5.5, C06A6.2, C06E1.1, C06E2.5, C07D10.5, C08F1.10, C08F1.11, C17E4.20, C24H12.1, C26F1.1, C31H2.4, C33G3.4, C35E7.5, C39B5.2, C40A11.4, C40A11.6,
C46C11.4, C56E6.2, cam-1, cdc-14, cdc-25.2, cdt-1, ced-11, ceh-20, ceh-27, ceh-36, cest-2.1, chd-3, chd-7, chdp-1, cht-1, clec-196, clec-266, cnd-1, cnt-2, coh-1, cst-1, cyd-1, dgn-1, dhs-8, die-1,
dmd-5, dpy-27, dsl-3, ebax-1, EEED8.15, EEED8.2, efn-4, elt-7, epg-7, epn-1, ergi-1, eya-1, F08G2.7, F09C8.2, F13C5.2, F13E9.13, F14H12.6, F19C6.5, F20C5.6, F33E2.5, F35E2.2, F36H5.4, F46E10.2, F48E3.6, F53B3.5,
F53G2.1, F56A4.4, F59B2.3, fbxb-100, fbxb-77, fbxb-78, fbxb-8, fbxb-87, fbxb-88, fbxc-25, fbxc-29, fbxc-36, fbxc-39, fbxc-40, fbxc-51, fkh-2, gba-3, gei-4, gmap-1, gsk-3, H28G03.2, ham-1, hil-2, hil-3, his-24,
his-72, hlh-14, hmg-1.2, hmg-11, hpk-1, hrg-13, hrpa-1, htz-1, igcm-3, igcm-4, inx-2, inx-3, K04B12.2, K10C3.4, lbp-1, ldb-1, lect-2, let-526, lgl-1, lin-32, lin-66, lipl-7, lron-11, lsy-2, mab-20,
mdt-9, mec-8, mig-13, mls-2, mnp-1, myrf-2, ncam-1, nhr-232, nhr-246, nhr-46, nhr-57, nra-3, nsy-1, pax-3, pbrm-1, pkn-1, ppt-1, prx-3, psa-3, pxd-1, R02D5.1, R04A9.7, R04B3.2, R07B7.10, R11G1.7,
R11H6.2, rabr-1, rmd-2, sax-3, scpl-3, sdn-1, skr-21, spig-12, sptf-1, srlf-1, sto-1, sup-26, swsn-1, T02C1.1, T05H4.11, T09B4.5, T20D4.19, T24B8.3, T24C12.3, T26C12.3, tab-1, tbx-11, tbx-2, ttr-20, ttr-50,
ttr-52, ubc-3, ugt-23, ugt-53, unc-37, unc-84, vab-7, W04A8.4, Y105C5B.9, Y17G9B.2, Y41D4A.3, Y43B11AL.1, Y45G12C.3, Y65A5A.1, Y71F9AL.7, Y82E9BR.1, Y82E9BR.17, zeel-1, zfp-1, ZK1053.4, ZK484.3, ZK512.1, ztf-13, ztf-29, ztf-6

Gene list: embryonic ectodermal digestive tract development (GO:0048611)
